Organism: Homo sapiens
Source: Rat Genome Database disease ontology annotations
Evidence codes: IAGP association of genotype and phenotype; IEP expression pattern; ISO sequence orthology

Genes annotated directly (5):
- GSTP1 (glutathione S-transferase pi 1): ISO PMID:22576464
- IDH1 (isocitrate dehydrogenase (NADP(+)) 1): severity, IAGP PMID:31121195
- MIR192 (microRNA 192): IEP PMID:26456596
- MIR21 (microRNA 21): IEP PMID:26456596
- CD40LG (CD40 ligand): treatment, ISO PMID:23820408

Disease: Cholangiofibrosis
Any pathological condition where fibrous connective tissue invades the bile duct, usually as a consequence of inflammation or other injury.
Identifier: DOID:9005837
Synonyms: biliary duct fibrosis; biliary sclerosis; fibrosis of bile duct
Parent terms: is a bile duct disease; is a Fibrosis
